Chilblain Lupus 1
Rattus norvegicus, Rat Genome Database disease ontology annotations

Identifier: DOID:9005881
Synonyms: CHBL1
Parent terms: is a Chilblain lupus; is a Chilblains
Evidence codes: ISO sequence orthology

Genes annotated directly (3):
- Samhd1 (SAM and HD domain containing deoxynucleoside triphosphate triphosphohydrolase 1): ISO from CTD PMID:27566796
- Sting1 (stimulator of interferon response cGAMP interactor 1): ISO from CTD PMID:27566796
- Trex1 (three prime repair exonuclease 1): ISO from CTD PMID:27566796 | susceptibility, ISO from OMIM
